positive regulation of intracellular transport
Sus scrofa, Gene Ontology annotations

Any process that activates or increases the frequency, rate or extent of the directed movement of substances within cells.

Identifier: GO:0032388
Synonyms: up regulation of intracellular transport; up-regulation of intracellular transport; upregulation of intracellular transport
Parent terms: is a regulation of intracellular transport; is a positive regulation of cellular process; is a positive regulation of transport
Regulates: positively regulates intracellular transport
Child terms with annotated genes: positive regulation of intracellular lipid transport (3); positive regulation of nucleocytoplasmic transport (34); positive regulation of intracellular protein transport (45); positive regulation of vesicle transport along microtubule (2); positive regulation of ER to Golgi vesicle-mediated transport (2); positive regulation of vacuolar transport (1); positive regulation of retrograde transport, endosome to Golgi (1); positive regulation of intraciliary retrograde transport (1); positive regulation of early endosome to late endosome transport (7); positive regulation of retrograde axon cargo transport (1); positive regulation of endocytic recycling (4)
Aspect: biological process
Evidence codes: IEA electronic annotation; ISS sequence or structural similarity

Genes annotated directly (4):
- SPAG5 (sperm associated antigen 5): involved in, IEA
- NUMA1 (nuclear mitotic apparatus protein 1): involved in, IEA
- DYNC1H1 (dynein cytoplasmic 1 heavy chain 1): involved in, IEA
- MLC1 (modulator of VRAC current 1): involved in, ISS; IEA

Further genes annotated to more specific terms (68):
- ABCA12 (ATP binding cassette subfamily A member 12)
- AKAP5 (A-kinase anchoring protein 5)
- B3GAT3 (beta-1,3-glucuronyltransferase 3)
- BAG3 (BAG cochaperone 3)
- BORCS5 (BLOC-1 related complex subunit 5)
- CDH1 (cadherin 1)
- CEP131 (centrosomal protein 131)
- CEP290 (centrosomal protein 290)
- CHP2 (calcineurin like EF-hand protein 2)
- DAB2 (DAB adaptor protein 2)
- DHX9 (DExH-box helicase 9)
- DMAP1 (DNA methyltransferase 1 associated protein 1)
- EHD2 (EH domain containing 2)
- EIPR1 (EARP complex and GARP complex interacting protein 1)
- EMD (emerin)
- EP300 (E1A binding protein p300)
- EZR (ezrin)
- FAM170A (family with sequence similarity 170 member A)
- GAS6 (growth arrest specific 6)
- GRK2 (G protein-coupled receptor kinase 2)
- HCLS1 (hematopoietic cell-specific Lyn substrate 1)
- HDAC3 (histone deacetylase 3)
- HYAL2 (hyaluronidase 2)
- ICE1 (interactor of little elongation complex ELL subunit 1)
- IPO5 (importin 5)
- JUP (junction plakoglobin)
- KIF20B (kinesin family member 20B)
- LDLRAP1 (low density lipoprotein receptor adaptor protein 1)
- LEP (leptin)
- MAVS (mitochondrial antiviral signaling protein)
- MLLT6 (MLLT6, PHD finger containing)
- MSN (moesin)
- NEDD4 (NEDD4 E3 ubiquitin protein ligase)
- NF2 (NF2, moesin-ezrin-radixin like (MERLIN) tumor suppressor)
- NRDE2 (NRDE-2, necessary for RNA interference, domain containing)
- OAZ2 (ornithine decarboxylase antizyme 2)
- OAZ3 (ornithine decarboxylase antizyme 3)
- PCM1 (pericentriolar material 1)
- PDCD10 (programmed cell death 10)
- PIK3R1 (phosphoinositide-3-kinase regulatory subunit 1)
- PIK3R2 (phosphoinositide-3-kinase regulatory subunit 2)
- PLA2G4E (phospholipase A2 group IVE)
- PLK3 (polo like kinase 3)
- PPARG (peroxisome proliferator activated receptor gamma)
- PRP4K (pre-mRNA processing factor kinase PRP4K)
- PTPN22 (protein tyrosine phosphatase non-receptor type 22)
- PTPN23 (protein tyrosine phosphatase non-receptor type 23)
- RAB21 (RAB21, member RAS oncogene family)
- RAN (RAN, member RAS oncogene family)
- RAPGEF3 (Rap guanine nucleotide exchange factor 3)
- RDX (radixin)
- RIPOR1 (RHO family interacting cell polarization regulator 1)
- RUFY4 (RUN and FYVE domain containing 4)
- SIRT6 (sirtuin 6)
- STK11 (serine/threonine kinase 11)
- STX11 (syntaxin 11)
- STX18 (syntaxin 18)
- TARDBP (TAR DNA binding protein)
- TBC1D20 (TBC1 domain family member 20)
- TGFB1 (transforming growth factor beta 1)
- TPR (translocated promoter region, nuclear basket protein)
- TRIM28 (tripartite motif containing 28)
- TRPV4 (transient receptor potential cation channel subfamily V member 4)
- UBR5 (ubiquitin protein ligase E3 component n-recognin 5)
- XPO4 (exportin 4)
- ZDHHC18 (zinc finger DHHC-type palmitoyltransferase 18)
- ZFAND1 (zinc finger AN1-type containing 1)
- ZPR1 (ZPR1 zinc finger)
